Set: intestine
Species: Caenorhabditis elegans
Database: WormEnrichr library Anatomy AutoRIF
Set type: genes linked to the term through PubMed papers that mention both

Genes (48):
cut-3 sek-1 pmk-1 mtl-1 hlh-30 clec-174 oxi-1 elt-7 tsp-17 elt-2 isp-1 skn-1 dlg-1 glit-1 atf-7 clec-41 sod-3 egl-6 ins-1 erm-1 daf-16 daf-2 lev-11 crt-1 flp-17
acs-22 rme-1 wts-1 sec-8 dbl-1 sta-2 daf-7 fath-1 pdfr-1 pqm-1 daf-28 Y82E9BR.3 pkc-3 ins-11 act-5 asp-12 daf-12 daf-1 nsy-1 wve-1 fil-1 hmp-2 jnk-1
